Disease: autosomal dominant congenital deafness with onychodystrophy
Species: Saccharomyces cerevisiae S288C
Database: Alliance of Genome Resources disease annotations
Description: A syndrome that is characterized by autosomal dominant inheritance of congenital deafness and onychodystrophy and that has material basis in heterozygous mutation in the ATP6V1B2 gene on chromosome 8p21.
Identifier: DOID:0080720
Synonyms: AUTOSOMAL DOMINANT DEAFNESS - ONYCHODYSTROPHY SYNDROME; congenital deafness, and onychodystrophy, autosomal dominant; DDOD; DDOD syndrome
Parent terms: is a autosomal dominant disease; is a physical disorder; is a syndrome; is a Malformed Nails; is a Deafness; is a Tooth Abnormalities
Evidence codes: IEA electronic annotation

Associated genes (1):
- VMA2 (H(+)-transporting V1 sector ATPase subunit B): implicated via orthology, IEA based on ATP6V1B2 (Hsa), Atp6v1b2 (Mmu)
